Organism: Drosophila melanogaster
Source: Gene Ontology annotations
Aspect: molecular function
Evidence codes: IPI physical interaction

Genes annotated directly (2):
- Taf2 (TBP-associated factor 2): enables, IPI with Taf1 PMID:8178153
- Tbp (TATA binding protein): enables, IPI with Taf2 PMID:8178153

Further genes annotated to more specific terms (24):
- Brf (Brf RNA polymerase III subunit)
- Dsp1 (Dorsal switch protein 1)
- Trf2 (TATA box binding protein-related factor 2)
- CREG (Cellular Repressor of E1A-stimulated Genes)
- TfIIEalpha
- Taf1 (TBP-associated factor 1)
- TfIIA-S (Transcription-factor-IIA-S)
- p53 (p53)
- moon (moonshiner)
- e(y)2 (enhancer of yellow 2)
- Taf4 (TBP-associated factor 4)
- Taf12 (TBP-associated factor 12)
- Taf3 (TBP-associated factor 3)
- Trf (TBP-related factor)
- TfIIA-L
- btd (buttonhead)
- Hel89B (Helicase 89B)
- TfIIA-S-2 (TfIIA-S-2)
- TfIIEbeta
- TfIIB
- TfIIFalpha
- Trl (Trithorax-like)
- TfIIFbeta
- NC2beta (Negative Cofactor 2beta)

GO term: general transcription initiation factor binding
Binding to a general transcription initiation factor, a protein that contributes to transcription start site selection and transcription initiation.
Identifier: GO:0140296
Parent terms: is a transcription factor binding
Child terms with annotated genes: RNA polymerase III general transcription initiation factor binding (1); RNA polymerase II general transcription initiation factor binding (13); TBP-class protein binding (14)
